L1CAM
Homo sapiens, Enrichr library huMAP

Set type: proteins that physically interact with the named protein or belong to its complex
Resource: http://proteincomplexes.org/

Genes (14):
ANK2, CAMK2A, CDH13, SYN1, STX1B, NCALD, DNM1L, NAPB, SNCB, MAPT, VSNL1, HPCA, DPYSL3, SNAP91
